# PMC7299312-pgen.1008601.s013.xlsx-Endo I UP All treatments-Unnamed 3

Organism: Homo sapiens
Source: Enrichr library Rummagene signatures
Set type: gene sets mined from supplementary tables of open-access papers
Resource: https://rummagene.com/

Labelled up (30):
- ASPN (asporin)
- CCBE1 (collagen and calcium binding EGF domains 1)
- CD68 (CD68 molecule)
- CDH4 (cadherin 4)
- CDKL1 (cyclin dependent kinase like 1)
- EEIG1 (estrogen-induced osteoclastogenesis regulator 1)
- GREB1 (growth regulating estrogen receptor binding 1)
- GUCY1A2 (guanylate cyclase 1 soluble subunit alpha 2)
- INPP4B (inositol polyphosphate-4-phosphatase type II B)
- IRS1 (insulin receptor substrate 1)
- LCP1 (lymphocyte cytosolic protein 1)
- LIN7A (lin-7 cell polarity scaffold A)
- MYLIP (myosin regulatory light chain interacting protein)
- NPC1 (NPC intracellular cholesterol transporter 1)
- NRG1 (neuregulin 1)
- OSR2 (odd-skipped related transciption factor 2)
- PGR (progesterone receptor)
- PLIN2 (perilipin 2)
- PLPP3 (phospholipid phosphatase 3)
- PRICKLE2 (prickle planar cell polarity protein 2)
- PRLR (prolactin receptor)
- PXK (PX domain containing serine/threonine kinase like)
- RAB31 (RAB31, member RAS oncogene family)
- SELENOP (selenoprotein P)
- SLC35F6 (solute carrier family 35 member F6)
- SNCA (synuclein alpha)
- SOD2 (superoxide dismutase 2)
- TMOD1 (tropomodulin 1)
- TSKU (tsukushi, small leucine rich proteoglycan)
- ULK4 (unc-51 like kinase 4)

Study: PMC7299312
